Organism: Mus musculus
Source: miEAA, GO Annotations indirect mature

microRNAs (4):
mmu-miR-495-3p, mmu-miR-24-3p, mmu-miR-690, mmu-miR-1192

microRNA set: regulation of phosphate transport (GO:0010966)
